# PMC6547541-13059 2019 1713 MOESM2 ESM.xlsx-Betw DN-Unnamed 47

Organism: Homo sapiens
Source: Enrichr library Rummagene signatures
Set type: gene sets mined from supplementary tables of open-access papers
Resource: https://rummagene.com/

Labelled down (108):
BUD23, CAVIN1, GLO1, H1-2, HEYL, HIF1A, HMGA1, IRAK1, IRF7, JUP, LAMA2, LDHA, LEPR, LMNA, LSM14A, LUC7L2, MAP3K5, MATR3, MECP2, MED1, MED12, MKNK2, MMP2, MSX2, MUC1,
MYO1C, NCOA4, NEK4, NEUROD1, NFE2L2, NFKBIB, NME1-NME2, NME2, NME2P1, NOTCH3, NPNT, NR1H4, NR5A2, PIEZO1, PIM1, PINK1, PKHD1, PNRC1, POLD1, PPRC1, PRKAR1A, PRLR, PRRC2A, PSMB10, PSMD2,
PSMD7, PTPN22, RAB27A, RAB2A, RAB6A, RAB6C, RAB6D, RALY, REL, RPS2, RTF1, RUNX1, SAFB, SAV1, SEMA3E, SEPHS2, SFRP5, SIGMAR1, SIX2, SKIC2, SKP1, SMAD1, SMARCA4, SMARCB1, SMARCD1,
SMO, SNCA, SPOP, SRPK1, SUPT4H1, TACO1, TADA3, TANK, TCIRG1, TGIF1, TGIF2, TICAM1, TP53INP2, TRIM25, TRIM31, TRIM32, TRIM38, TRIM9, TRPV4, TTLL3, UBAP2, USP11, USP16, WDR1, WDR5,
XRCC6, YWHAQ, ZBTB7A, ZC3H12A, ZNF205, ZNF207, ZNF592, ZNF593

Study: PMC6547541
